Transcription factor: Foxj1 (forkhead box J1)
Species: Mus musculus
Database: TFLink, small-scale evidence

Targets (2):
- Amelx (amelogenin, X-linked): inferred by curator [TRRUST]; PMID 21504905, 29087512
- Foxa1 (forkhead box A1): inferred by curator [TRRUST]; PMID 29087512, 9096351
